Transcription factor: SUMO2 (small ubiquitin like modifier 2) (part 3 of 4)
Species: Homo sapiens
Database: TFLink, small- and large-scale evidence

Targets, continued:
MICB AQP8 ABCB4 AXDND1 FAM13A TSFM CERCAM HNF1A RBPMS ACTR1A P2RX5 AGR3 SELENOF LRRC37A3 OTUD5 SLC25A44 CRB1 ACAP2 BCKDHB CD46 CENPB POLR2J2 STX19 CALB1 BCL3
MAP2K6 POLR2J NUTM1 ZNF775 KMT5B SHH LSM11 CYP7A1 BTF3 TAFAZZIN PRTFDC1 MDM2 ARFGEF2 NAB2 CCDC57 CEP192 CHADL ICAM1 EXOC1 ZNF44 TFPI ZNF177 SNX9 ALAS1 CYP2E1
NFIB ISL2 TBX10 PAFAH2 TXNDC11 EPHB2 NIP7 NR2C2AP MAPKAP1 MIB2 PTGES2 PSTK HSPA12A SMO SLBP CAPG SLC6A17 FAM151B MXRA8 DNAJB11 SPTSSB HSD17B10 CYP46A1 UQCR10 CALCOCO1
GSKIP IGLV3-21 TMEM45A TIMM9 DNAJB5 PPARGC1B ZNF407 RPA2 CDK1 HIF1AN SUCO PTRHD1 NPR1 ISY1 TTC4 AGTRAP PITPNM2 SEM1 UGT2B28 PTGER3 CHKA H2AC7 ARL5C RNF24 TFEB
ADD3 GEMIN4 ZDHHC14 RSPRY1 NEURL1B C8orf44 GRIN3B RASIP1 ICAM4 NR0B1 CFAP73 IFT46 KRT4 PTGFR TCP1 TMEM52 SPINT2 CUX1 NSL1 CPNE2 SNX3 DPYSL3 PRPF38B NUP205 HAPLN2
BTBD8 NDN ZNF43 UBR5 PLEKHG6 TNNI3 DAB1 ZNF704 OTX1 TSEN34 ANKS6 CAND1 BCL2L12 AAR2 MAT1A COQ8A HLCS EDEM2 PPP4R1 ADCY3 SYNPO2 NR2F1 HTRA2 USP14 IPO9
MIEN1 MED23 IL1R1 ZNF10 RPS20 PCCA FBN1 TM2D1 TPP2 TSKU BABAM2 POLD1 SCAP DPM2 GPANK1 NUBP1 TCOF1 SPRY2 PUF60 TEAD3 ABCD3 LAGE3 CIRBP TMEM121 MYSM1
ADGRA3 CEACAM19 MTA1 HPGD CAMK2G LY6G5C MED25 PARM1 SELENOP ATAD3A KIF1B CLPP SOX9 MVD FXR1 TRPM6 FBRS PRICKLE1 ZNF707 USP4 FTSJ1 CELSR2 CCDC7 DPP3 MORN4
CHKB COG8 AFTPH WIPI2 ASAH2 FNBP1L VWA8 ERVK3-1 STARD3NL NCDN CCDC43 ZFPM2 MORC2 DPEP1 SESN1 NANOS1 ZDHHC21 OLFM2 ADIPOR1 SEC23B CAMK2D DPH7 MED13 GRIN2B FAM241B
PGM2L1 PEX26 ERN1 TNRC6B IL17RD UQCR11 MTBP CST6 DNHD1 SSX2IP TRIP13 IGLV1-36 CPM C8orf88 TOPORS FOXK1 CAPRIN2 RCN3 RNF187 ERF BEX4 DRAP1 CXCL11 AGR2 ARHGAP40
FAM149B1 TMEM59 NAV3 CCT4 UNC13A CLUL1 SCARA5 SPPL2B CRELD2 TOMM40 TDRD5 CSE1L TMEM38A TRIB2 CISD1 SMARCAD1 FZD8 METTL3 HAUS1 CPSF6 SORL1 IWS1 COTL1 EXOSC4 SMARCB1
TLCD4-RWDD3 TCEAL8 ZNF701 TRIM23 MEX3D HPS3 ZNF322 FANCI LGALS8 NOB1 KLRC2 PGAP3 ATP5F1A QTRT1 MEPCE GRAMD4 MRPL28 CRELD1 IFI44L MT-ND4L CNNM3 CDK5RAP2 NPAS4 PPFIBP1 VWA2
CCDC15 ABHD6 SLC1A5 SETD2 LRRC36 ADGRG7 CYP2U1 DFFA LENG1 MRRF CALCRL LRRIQ3 IQCK TRMT2B ZDHHC5 ITGA9 PLPP6 EFCAB8 FAM8A1 ZNF573 PIP5K1B AKAP6 ZNF835 GADD45B ZBED8
GPS1 RPL3L SYNGAP1 TTC13 TMEM80 ZNF658 IGF2R ALDH3A1 NAT9 FSIP2 KLF14 DEDD MANEA TOP2B SLC66A2 GDF1 ZNF117 RAB5C NIN CAPNS1 ATR GAPDH GALNT4 NFKBIL1 PPP1R3G
PXMP4 ELAPOR1 POLR3H NUAK2 MRPS22 TIMP2 ARL1 TPM4 SLC30A2 IGFBP6 TMEM121B NUSAP1 NOXO1 ZFP28 MFN2 PIGL RARRES1 NCOA1 TMEM138 ZHX1 RAMP1 SEC61B CYP2R1 SIN3B MUCL1
USP31 RYBP ASMT EME1 ACADVL SSH1 TTLL11 CTSD METTL15 ATRNL1 TUBGCP5 GCK SMDT1 WDFY4 OS9 POP5 BFSP1 HOOK1 ADAT1 DPY19L3 PRR23B IDE CLCF1 KLK13 SMG9
ZNF285 TMEM72 TMEM214 WIF1 LCLAT1 SHOC2 APC2 GET3 KCNT1 HEATR4 TXNL4A ZSWIM3 AKR1C3 BLOC1S6 PHOX2B MSH3 GAA LPAR6 ERMP1 NOVA2 ARIH2 BRPF1 WNT11 FAM168B PPP1R13B
RBM6 RGPD8 CELF6 FIP1L1 FAM171B IQSEC3 POLR3GL APOBEC3C CNTNAP2 LEF1 C1D HHAT STX16 HJURP C2orf42 EBF4 ADA WARS2 PTPRH CLSTN1 GABRG3 FSIP1 HACE1 GPATCH11 IFI16
PTPN21 USP13 FKBP15 IFT25 PIGC TRIM21 SMIM35 MAP3K15 RABL2A RAB8B NOTCH2NLA THUMPD1 UFL1 ROBO3 TBC1D12 ITCH CFAP119 PGM3 CLDN12 NLGN2 SLC4A2 CCL28 HEBP1 YARS2 MTERF4
GPC1 TTLL4 SOD2 PJVK NETO2 CHRNA2 EXO1 RAB15 SCO1 PSMF1 PMAIP1 IRX2-DT GNG12 SKIC8 SULT2B1 RCCD1 P4HB OTOP2 ZNF451 CARMIL2 ZXDB FAM3B BCAP29 ABTB1 ZNF462
SLC30A10 PPP1R27 ARGLU1 RASAL3 LRRC42 PHAX CACNG2 LOX MAP1LC3A GOLGA2 RPUSD4 CDKN2AIP MRPL46 LRRK1 CAB39 ETV1 ZMYND8 NFE2L1 MARCHF11 OSGEPL1 RRP1B PEPD FAM3C FLYWCH1 HSD17B12
NRSN1 TFB2M AP5B1 PCDHB8 PRPF40B PRAC2 CLSPN COQ3 ZNF155 RPP38 SAP30BP USP11 TTF2 SHPRH NSA2 TSPAN4 MBP C17orf75 SP7 ILKAP NIT1 SMC2 XRCC4 C1GALT1 DIPK1B
PPP6C ROM1 APBA3 PSMD12 YWHAQ ANK3 FAM110A SMIM8 DOCK8 UBALD1 ELP1 EIF2AK3 CSNK1G1 PCYT1A DTNB DDX59 HIPK3 MINAR1 KIAA1328 PCED1B JMJD1C TMEM191C NPB SCAMP5 PSMA4
PYM1 NTNG2 DYRK1A ZFP2 PET117 NPPB HSCB LOC645967 STRN3 GAN SUGCT FBXO7 ZNRF3 SLC25A26 ADCY2 PGLS TGFB1 TIGD1 ZNF664 CDK14 UMPS APOC1 MYO5A PDE2A MRPS18C
ZNF273 EIF3A CAPN12 IK TCEA3 CEP120 CASP10 CES2 POC5 NUP58 EIF4E1B CHGB AMIGO1 RANGAP1 DRD3 HOMEZ EGR4 ZNF778 ANKRD39 MYO1H HAUS4 ELSPBP1 USP17L24 NMNAT1 MT-ND1
TRIOBP FBN3 FXYD7 BLOC1S5 PRKD2 METTL2B CLMP TMPRSS6 SH3D19 FAM13B ATXN1 CLDN1 MCTP1 RAD18 CRYZL1 CEBPA WDFY1 CARM1 SERINC3 BMPR1A IQGAP2 ILRUN ENOSF1 C10orf90 SMURF2
MOSPD2 PRDM1 SPG11 KIF26A KRTAP2-4 ZNF121 KRTAP3-3 FLOT1 PDSS1 TRIM44 CRADD CCDC71L PTDSS2 SHQ1 POLR3K DAGLB PODXL2 SOBP MRPL27 WDR44 ANTXR1 MST1 CPS1 NT5DC2 REPS1
RGS16 CYB5R3 ERG28 ADCY1 KIF1A GSTZ1 KIF26B CDCA7L C5orf34 ACTN3 DNAI7 TEF SRSF6 HACL1 ZNF713 RABGEF1 DLL1 PCBP2 CHTF8 GFI1B BTN2A1 HEMK1 ZNF345 ENGASE GCDH
EIF4A3 SDK2 HABP2 CLPB ZNF639 RPL38 PPP3CC GGT1 H2BC18 PTCD3 NT5DC3 RAD51B EP300 CRYAB STRIP2 FBXO4 NR2F2 STPG4 RTN4IP1 BRINP2 TRAPPC14 PCDHB10 SHLD1 TAF6L AATF
TOMM20L YES1 SNW1 PBK CPTP ZNF526 LHX4 SERINC2 BAIAP2L1 CHLSN CACNA2D2 TBC1D10A INKA1 AMOTL2 TBC1D9 ISCA1 KCTD10 PNP ANKFY1 TULP2 NOC2L CPNE9 CFAP300 REG4 TZMP1
EIF3L NOL11 BZW1 CFAP68 CMC2 MON1B ADAR TUB ZSWIM5 IGLV1-47 HTR3A ANKRD37 GGT7 PLPP3 NDUFB5 NME1 SLC22A4 ZC3HAV1L AVPR1A OGDH CALM3 RNF217 SLC12A6 RPP30 TBC1D2
HAT1 NIPSNAP2 EIF2B2 TMBIM4 TMED10 UQCRQ NCKAP5 BRIX1 MECP2 VGLL4 TMEM44 CCDC170 SEL1L HVCN1 MECR APCDD1 RAMAC ZFP69 LRRC61 UCP1 CA12 RIN1 MYO1B BLTP3B KDM4D
CTBS CTSF MDN1 PRSS27 RPUSD2 A1BG HDIP1 RNPC3 ALDH9A1 PDE6G RTKN2 TEN1 MPLKIP ZC3H18 OAZ3 APMAP METTL14 COLEC12 MPRIP CDK2AP2 NME7 CCL4L1 NUDT13 SLC35E3 WSB2
SOCS6 ASXL2 CRLF3 RXYLT1 RYR3 EXOC5 LRAT QRICH1 ZFYVE21 IBA57 RRP9 CACNA1I NDUFB4 UTP11 TMEM179B IP6K2 MS4A13 CHURC1 DLG5 FBXW4 CEP76 NCBP2AS2 COMMD7 MRPL47 FBXL12
KDM1B DDX4 QSOX2 PPIA ACOT11 LAMB2 CUL9 KCNT2 SELENOK MINDY3 AKAP3 PPP1R12B CHD2 TPX2 HLA-F TRAF5 MSL1 LTN1 RNASE11 PIK3R4 ACLY CTCFL MKRN1 SNX4 TRIM24
SNX8 SNX33 PTPRU MRPL49 NTF3 DSE MAP2K2 PCDHB5 TTLL12 CDC42SE2 HOXC6 PRPF38A ANKRD31 ZNF239 CD302 CIAO3 ANKRD28 CLSTN3 TMEM160 H2AC11 SPATA24 SKI DENND6B PIGS ZNF572
C2orf68 RNF10 NEMP1 GP1BB C1orf21 NUP85 TSSK3 TIMM44 INPP5F SUCLG1 DPM1 SPDL1 MRLN ADGRG4 MYO5B PDRG1 DCAF10 SCGB2A1 DDX55 MTA2 WDR19 CCNL2 FASTK SLC6A1 HNRNPK
DMRT3 FBXO30 MRM3 IDH3A PORCN PSORS1C1 FGF7 OLIG1 ZNF281 UPF1 WAS EMX1 PARP14 PGLYRP2 ZNF528 ELOA3DP NDRG1 VWA5A ZC3H12A ATP2B1 EIF3M SLC4A10 ZFY OGT KCNMB2
CSDE1 SNX5 IGF1R PHF14 FGD6 TSNAX-DISC1 TFG RASSF5 ME1 LRRC14B TICAM2 HMGCS1 CINP SLAIN2 GLB1 HOXB9 CADPS DGKE DCAF13 C3orf38 RAB3D SYN1 POPDC3 ZFP37 SLC7A7
DVL1 PRAF2 VIM ERFE U2AF1L4 C9orf72 SEC14L5 MYBPC1 ACIN1 UBR4 CACNA1B MS4A18 ZHX3 APLP1 NELL2 ONECUT2 CHRNA5 ZNF267 HERC4 UHRF2 COL4A6 XRCC1 ADCK1 CRIP2 NLN
INO80E PCP4 PTGIS ALKBH8 UBL7 ZNF519 UBE2N TXNDC12 SLC26A5 AP2S1 C1orf50 METTL23 KREMEN1 TBL1XR1 IPO5 GAR1 FUBP3 ZNF214 PHB2 KIF6 SEPSECS CCDC126 RPL18A TSEN15 ACTRT3
BBIP1 IGFBP3 SNX6 SCNN1D CCNY EXOC2 PPIL4 DNAH10 EXT2 KATNAL1 UBE2G1 PHF10 APBA1 SART3 ALOXE3 SLC25A19 AKAP7 PLEKHG3 DNMT3L DUSP23 RECQL4 SRFBP1 INO80B-WBP1 FZD2 PAWR
MED19 FAM111A ZFAND3 PTMA BMPR1B ZNF641 DAB2 NCR3LG1 VPS4B TTC1 TRPM7 GALNT1 S100A4 RUVBL2 WARS1 MYLIP GPC5 SEPTIN1 ADAMTS17 RAB26 GMNC GHRHR CRISP3 ING2 TXK
RAD1 ACAN ABHD12 ZNF628 ANKUB1 B3GNT2 TPMT ABI2 BTBD7 SLC24A4 IFT70B SMAD5 ADRA2A LAT2 RER1 REEP3 GARRE1 SUCLG2 GCLM NBPF26 LCA5L VCL ZNF510 JPT1 MYO9B
SUPT6H CCDC13 ALDOC ZNF684 CIMIP5 UGT2B4 ENSA CFAP57 RBKS ATP1B1 TOX DNAJC13 NDUFAF1 OAS1 FKBP9 FAXDC2 MEMO1 LRFN3 KRI1 GPX3 SLC25A30 WIZ TRIM37 IGDCC3 ST3GAL6
JAGN1 ZNF582 GABPA ZNF865 EEF2KMT P3H2 KCTD7 CLIP1 IL17RC LOC441493 TGFBR3 RCAN3 NGDN USP45 MARVELD3 MAP7D1 GTSE1 DIS3 IBTK TBC1D10B RBBP8NL CRLS1 UBXN2B SERPINB8 SLFN5
EGR1 DCTD MINK1 THAP9 CYTH4 FLNC RBM23 ARAP2 SCN3B MIEF2 COX7A2L EXT1 BCL7B VEZT EPN2 EFNA5 FAM193B WTAP TMEM209 TMEM161A TSLIG3B ASXL3 EXOC6B ADAM28 BAIAP2
NFKBID DDX3X CA11 MPPE1 GTSF1 P4HA1 MAP1B TOP6BL L3HYPDH MSX2 AMHR2 SNAP29 MYORG COX7C LARGE1 INO80B TRIM45 SUN5 SLC6A20 RCOR1 ZNF57 PRP4K FCHO2 SMYD4 AVPI1
HPSE CCK POLE2 BSDC1 SAMD12 SORBS3 EWSR1 CTSC BOLA1 ETS2 RPL11 MTM1 WASHC5 PLEKHA2 DNMT3A KIAA0232 C8G ZNF317 ZFP14 BTBD6 FAM111B DOC2B ANKRD20A8P NIPA1 SFMBT2
SLC36A1 TRABD TMEM116 EEF1A2 GALNTL5 DARS1 ZNF233 H2BC13 B3GNT8 ANKRD40CL GSTP1 HOOK2 NKX6-1 MAP1S TEX19 ZCCHC12 ARHGEF19 AP1S1 FAM178B ASXL1 PARPBP DCAF4L2 CCT3 CCNT1 ZNF557
ARHGAP25 ZBTB49 MTIF3 PPP4R4 RAP1GAP NUP88 ADAT3 HDAC7 SLFN13 RPL10A E2F7 MACROD2 G2E3 SHISA6 ABHD1 ASH2L HSF4 TNK1 BAHCC1 PIDD1 ME3 RBFOX2 MAF1 PPARD DLX5
EEF1AKMT4-ECE2 SMIM14 SHB ALG13 GPSM2 A2ML1 BAIAP2L2 FLII CABP1 LRRD1 BTD ANKS3 CRPPA SF3A2 LRCH4 SMARCC1 NUP155 PLD6 FRRS1 PDE1C PACC1 LRRC34 ATF4 BBS1 ZNF766
CCDC159 TIFA ALPK2 ZSCAN22 LRATD1 NUDT1 RIPOR1 SPOUT1 CELA2A UBLCP1 ZBTB20 PTTG1 FKSG62 DAD1 C2 RIMOC1 CHRNA4 SPRED3 VPS13A SCPEP1 TFAP2C CUTA PLBD2 TELO2 TMCO1
UBAP1 WDR93 ARMC2 RRP12 ARL2 DISP1 DNAI3 ICAM5 CASC3 BMPR2 SYCP2L COL19A1 PAGE5 RBM10 ARV1 ZSCAN29 BTG2 ALG5 TCF25 MEAK7 ADAMTSL1 WRAP73 HSPG2 CPNE3 STK38
POPDC1 C7 ACAP3 SHISAL2B HOXA7 LOXL1 DHX40 GALNT12 TLK1 EFHC1 EEFSEC PRKAG1 SMIM19 PHC2 ZNF705A LEMD2 ANKRD1 PLXNB1 CABS1 TGIF2 THOC7 NBAS CDC20 ZKSCAN1 ZBTB33
CFAP96 ITPKB WDR45 CCDC188 TMEM141 WNK4 SPTBN4 ZBTB39 UPK3A GTF2IRD2 CCDC30 GSTO1 CD70 CLK2 SLC16A5 MRPL2 ZNF677 SRR THG1L TRIM4 PGAP1 MTFR1 CHRNA9 NME2 MRPL35
NSRP1 VSTM2A SNX21 SIAE DHRS13 SLC25A43 AGT PRMT7 NCOR2 PRND NPR3 CETN3 ZSCAN25 ADRM1 CDC25B C17orf100 WDR70 NDUFA12 NRG2 HYKK HAGH CREM PPM1L MAP3K1 THRB
SACM1L ATF6 XYLT1 EPB41L4B EHD3 KYAT1 EIF4E3 HK1 RUNDC3B VCAM1 GIN1 RBM20 CHMP2B MXI1 DERL3 C6orf136 CCNYL1 WDFY3 FAM47E PDE4D FIS1 NDUFB7 SH2D5 DPYSL4 LGALSL
SLC52A2 ZNF623 LMBRD2 EHF BBOF1 UBQLN4 CHD5 ARRDC4 SARM1 SI PIGM FGFR4 GNAI1 CENPK ABCA3 KICS2 COPB2 MTFR1L ABHD18 LEPROT GPR39 CHMP4B MPP1 CCDC140 ACOX1
XKR7 TMEM65 MED24 EMP3 HAUS2 TTLL9 MISFA RAET1E SH3BGRL2 SRCAP ADGRG6 ADAMTS3 TBC1D15 CCT5 CBLN3 ASF1B SERINC1 ARHGAP4 KLF1 ATG3 RASSF8 ADGRF3 SLC2A1 B3GALT6 CATSPERG
STING1 VRK3 CRMP1 SSPOP DOP1B CD226 TMOD2 CRKL TATDN2 RTN3 OTUD7B ACTR5 FES DZIP3 PPP3CA PCDHGB5 SLC45A3 SLC22A5 TRAPPC6B HDHD2 TAS1R1 SUDS3 THOC6 CCDC136 CPEB4
CDH5 SCMH1 STK32A MIA TMPRSS11E ACTL8 SLF1 CDC16 DNM1L H2AC4 PTPN18 RAET1L VPS9D1 PFDN5 SPAG1 MARCHF10 JPH1 EPHA2 AHNAK TMEM45B WFDC3 RETREG2 FAM117A TSGA10 WDR5
PITHD1 ACSS3 MANBA MUC3A ISG20 OFD1 RFC2 LPAR2 KYAT3 ABHD14A-ACY1 SPTBN2 IDH2 STIMATE-MUSTN1 MAST1 EDEM1 XYLT2 PUM1 GNG5 AGBL1 MYO7A SIMC1 SNTB2 TLCD4 IQCJ-SCHIP1 ISLR2
PRKCI SRPRB STX6 GSTCD MTX2 RNF166 ADGRE2 PPDPF PNRC1 ZNF324 PITPNB OCIAD1 TTC27 DIP2A PSMG4 AQR CDK11B SYPL1 ZNF222 PPP1R12C EVL TLCD3B TIMM17A RAB20 SEC16B
DYRK2 HLA-DMB FAM76A TSEN54 RAPGEF1 ATG10 TSC22D1 PLCG2 STMP1 ZBTB16 MARCKS GNAS SIRT2 HDAC8 CACNA1D PSMC2 LNX1 FAH NOMO2 TRPV2 CSTF3 DR1 CCDC69 MOB1B RRP1
VAPB RESF1 NDUFA7 PRAC1 NEMP2 H2BC1 SPEG HP1BP3 WASHC4 PLCB4 SNRPD3 SIAH2 KCTD14 MDM4 HOXD9 CACNA1A SZT2 SHROOM3 CEMIP2 RABAC1 SSBP3 LRRC40 TYRO3 SEL1L2 NACC1
RPL36 ELP5 GINS3 HSD11B1 IL13 SPAG7 CYP51A1 PAXX TTBK2 TMEM115 ACBD3 CDC7 TTC7B YDJC B3GAT1 IQCB1 ADSS2 SFT2D2 FAF2 SH3TC1 ZNF230 E2F5 PGBD5 VSTM4 ZYG11B
TAF5 FASTKD3 TTC19 KTI12 LAS1L OLFM1 TMEM87A PACSIN1 FMO5 RPS26 B4GALT6 TMEM50A GPATCH2L SEPTIN11 GRIN2A SAC3D1 OGFOD3 WDR27 ABCB8 RLN1 CFL2 CDPF1 STRIP1 MTLN BANK1
ANKZF1 TDRD3 LSM8 GINM1 HDX ATP8A1 CRYZ FRS3 CCDC77 PCGF3 HTR3B ZBTB18 SCAPER USP27X GASK1A ZBTB34 ZNF66 AUTS2 NMB SIGLEC6 AEBP2 TENT4B TYW5 EIF4EBP1 GRINA
HJV SMIM31 EPS15 ZNF696 PAX2 PPP1R10 UGGT1 SAR1A FAM133B BPIFA1 THAP11 POMT1 RIBC1 BRWD3 BACH1 THAP7 TSPAN6 DCAF1 GET1 COPA EGFL7 METTL25B HFE CCDC157 ADAT2
PGBD4 NRBP2 ACBD5 DISC1 NTNG1 SPI1 PCDHGB6 BMP2 ACTR3C MAP2K3 APLP2 PARG TRIP10 TTC3 HOXC10 FOXL1 ZNF567 API5 PSME4 PSD3 NXPH1 DGAT1 PASK RAD23A DEPDC4
ANO6 PLRG1 MRPL14 TTLL5 BRI3BP CFAP184 ZNF436 IL13RA1 VDAC2 GPNMB COMMD8 NKIRAS1 INHBB GRHL2 CC2D2A ACE ANP32A NUS1 WIPI1 ZNF607 SLC16A4 MRPS35 KMO CNNM1 STX17
PHGDH VRTN ABHD16A BTRC GDI2 PLA2G6 CYTH1 PKIG ZSCAN31 SLC17A3 KRT8 GLT8D1 IL20 ZNF274 ITGB3 GALM GTF3C5 ARHGEF10L KLHDC3 SMAP2 ZBTB2 DENND2D PRKCSH YIPF7 XCR1
COL9A2 ZDHHC2 SLC50A1 CS SPINDOC PTRH2 HSBP1L1 PUSL1 CYFIP1 CCDC74B PPP1R15A CSF1 CHAF1B CNOT11 ZSCAN30 KIAA0319 PREX1 GOLM1 RPS23 TSPAN13 ADTRP MIS18A TEX26 BZW2 IGSF3
AUP1 ZNHIT1 RGS11 MGA UBE2Q1 RAP2C TENM4 CLN8 ERMARD ATP9A TGFBR2 SP9 IL6 AMBRA1 MAFK ZNF555 ZNF471 TMEM154 RPP14 UBE2T POLR1C DUSP14 MARK1 RNF2 MRPL57
GRIPAP1 CELSR1 PITPNC1 PRKAR1A AOX1 RBM4B PC RICTOR TREML2 GNPTG FANCL ST6GAL2 DESI2 ZHX2 PFN2 DHRS3 TRDMT1 MAPK6 RAP2A CHD7 TSPAN19 CDC27 ZNF212 LPCAT1 FLVCR2
BET1 OGFR PLD1 ZDHHC3 TNFRSF11B RAB1A PAQR4 ATF6B ROCK1 NT5M MTG1 FOXD1 XRCC2 SDCCAG8 TNNI3K FOXD3 SDF4 ZNF180 DBR1 OPTN ATXN7L3 C8orf82 WNK3 PRLR RNF11
SC5D PEDS1 SH2D1A NBEAL2 CCL24 THRA NFKB1 RPS19BP1 ABHD8 PADI2 RPS27 DNM2 ZNF280B NOS3 CHTF18 TP53I3 TAX1BP1 RFX2 DCLRE1B IRF3 TMC4 ZNF672 VPS26B KIF5B SYT11
SFTPA2 LAMC3 TAF8 SLC3A2 ACTR1B ASB6 RITA1 FMN2 ABHD13 DMXL1 SYTL4 ETAA1 PLAT BUB1 SLC1A4 GPSM1 ACVR1C CCDC22 ZNF138 DNAAF10 USP6NL PHPT1 CHAF1A ERI1 STX18
VMP1 AGPAT5 MARCHF9 CRAMP1 MYCBP NLRP14 FAM216A UNC79 CEP290 SPAG4 MUC1 PDLIM2 SPAG9 RPL15 CACNG8 PRR5 NDUFB8 CTSA ZNF736 ERICH5 CIPC LSM10 RELT DNAJC17 ATP5F1D
TGFBRAP1 PRR3 RPAP2 VHL ZNF667 HRAS AKNA LARP6 CASS4 ZNF85 METTL21A CYP4F11 KRTAP2-3 RTCA PLAAT3 CAPZB VKORC1L1 GPER1 SLC1A2 ZNF14 ERGIC3 HBD PTPRR AASDHPPT MRPL53
HSF1 EOLA1 MTFR2 NUDT19 CD8B2 SYDE2 AK6 NUCKS1 RB1 DNAJC25-GNG10 GLS SEPTIN8 MFSD11 ZNRF2 FBF1 SLC10A7 VPS13C NME4 RELN ATG13 CNGB1 OSGIN2 PIK3R1 SPOCD1 SFPQ
NCAPH2 TOGARAM2 GLRA3 LHX9 EPCAM PRR5L TRAPPC1 RAB12 NSMF SLC39A13 MARVELD1 SLC41A3 PSMC6 CYP2C8 CACNA2D1 HIVEP2 DSTYK RNF186 IGDCC4 STAT2 WRAP53 EIF3E NCBP1 PPHLN1 IQCC
MELK ZNF423 DSTN MBD3 BCO2 TMEM117 SIPA1L1 REXO1 SAMSN1 ASAP2 C14orf93 TMED2 KNSTRN DLG3 PPIF ANKHD1 SAT1 CENPBD1P MKKS ADARB2 ATP10D TCF24 JAK3 REEP1 ZBED6
CHAC2 ZNF831 HOXC9 AKIRIN1 GCC1 MYO15B WWC1 WDR76 RIN3 ALG10 PRRG2 POLD4 NOL3 ATP6V1G2-DDX39B ZNF500 EEA1 E2F1 PIGP INTS3 ZNF670 CHFR ATP1A3 GALNT7 GAK IFT22
MESP2 LIMD2 GNAI3 PEAR1 TMEM39A ZSWIM4 PPP1R3F THEM4 EML5 RIDA STUM C16orf95 CTRC TFB1M HOXC5 ASAH1 SFTA2 TMEM40 LNP1 EDN1 ZNF544 MED13L SYT4 TSPAN8 ZNF615
CPLX1 KLHL21 USP18 TAP2 ZKSCAN5 METTL18 BRSK1 GRPEL1 SERTAD1 MPG PTPN2 IKZF3 PERM1 ECHDC2 DTD2 MOGS CISH MNMIP1 PI4KA MESP1 SLC12A1 EPB41L4A SNRNP25 SYCE2 DDX42
CNTROB MCM9 TOP3B GABRA5 USH1C ZNF569 THAP10 NKX2-1 CISD3 DBF4 DENND5B SLC16A3 HNRNPA0 PEAK1 AKR1C1 VKORC1 RHOBTB3 CCDC14 HIGD2B ARK2C CHP1 ZW10 RPA1 SLC12A5 PCBP1
MASTL HEXB JAG1 MYO10 BECN1 KCNG1 NICOL1 SACK1F CNDP2 PASD1 ABCC10 CTTN PDCD4 RAB3B PLK2 ZC2HC1A DIPK2A SOD1 SNX16 UGT3A2 GRK4 CDKN2B PHF1 GPR6 TUBB4B
UBXN11 SNX15 PNMA1 KIAA1143 SLC33A1 NFATC2IP NLRP1 TRIM47 GRID1 SGTB SOX6 FBXW2 SLC6A8 LAMC2 KIAA0586 NCAPD3 INTU CDC123 GALE ANO3 IRX2 SURF1 GNAQ COG7 ANO1
MTHFSD WDR87 DNAJA3 RAD51 NMT1 ZNF789 NCOA7 DDX25 ZNF564 SDHAF2 HINT3 NME9 SAV1 ZMAT3 MAP4K3 GATAD2B ZNF579 RPLP2 LIN37 RBM14 CHMP4C WDR77 SPATS2L MZT2A HOXD8
CCR7 CENPQ FBP1 KITLG WNT7A ELMO1 ZNF276 PNKP CD81 NSUN2 SQLE PIGK RALB CCDC8 ARHGDIB HNRNPL PF4 CYP2W1 TMUB1 FDX1 C4orf51 SEPTIN9 IKBKG TMC8 RHPN1
ETFBKMT PLEKHM2 CAMK2N1 CKS2 QSOX1 KLF6 RNPS1 B4GALNT2 PGAP2 ETV2 DHX29 PBXIP1 ASPM XTBD1 TJAP1 FOSL2 F11R PTH1R NES JAM3 MSH5 RFXANK PRRC2B SARAF PRPF8
STOML2 CRY1 PPIL6 TACR2 ARID5A FAR1 MCM3 ETFA MOSPD1 SPATA33 RPE DEPDC7 KLHL32 GATD3B FBLN2 PNCK ANGEL2 KLHL2 ZNF202 RPS10-NUDT3 RILP ADAMTS14 DNAH7 OR10H3 GOLT1B
SRGAP2 FCHSD2 CMPK2 KLHL3 MTDH YBX3 LRRC7 CDC42EP2 URGCP-MRPS24 TMEM230 CPSF3 CABLES2 BRI3 MON1A YPEL1 POLD2 TXNRD2 SACK1H UFC1 WDR47 PUM2 UBN1 MEX3A RRAS2 EEF1AKMT3
PSAT1 SPMIP6 DYNLL1 ESF1 ZNF219 PSPH CREB3 OR7A5 TTPAL MMUT FCF1 POLM ALDH1A3 WDR20 PAN3 HECTD2 ZNG1C CDH23 FUCA1 WT1 MAN1A2 CFAP54 CLCNKB YEATS4 HINT2
PNKD GSDMD LEMD3 RPL36A TANGO2 PRSS56 UXT PACRGL CDCA4 SLC26A6 FOSB ELAVL1 ZFYVE26 PTPA IL17RA ATG5 H2AC20 ARHGEF37 KLRC3 DLEU1 P4HTM ART1 TTC5 PLAU FMNL1
CORO2A HFM1 NEDD8 CREG2 RND1 CD99 BAG3 PCLO HBQ1 ZNF570 DDX39B NIPSNAP3A CHRDL2 GPR162 ZNF296 ZBTB8A RHOT2 PPARA ALG14 FABP5 SCIN GABRB3 NARS2 GOLGA7 IMPA1
MEST WDR48 MRPS26 CAMTA1 RIBC2 MCOLN1 RBL2 ADPGK DYNC1LI1 FAM227B FHOD3 ARID1B IQGAP1 SUOX BTBD18 NPDC1 TACC1 TSPAN14 FAM78B SLC25A27 PPOX DEFB121 FAM162B FKBP10 CLNK
TCTN3 CT45A10 EML4 PCSK7 KLRD1 ZNF646 CPNE8 USP17L18 TDRD7 BMF ZNF529 ZBTB10 UCK1 HMGA2 TWF1 TMEM168 MAP3K11 BRD8 RALGAPA2 TICRR MS4A8 VAV2 TM9SF3 NRIP3 ZNF254
OSR2 TGFB2 PSMB9 IFTAP ADRA2C TLE3 SLC13A3 C1orf141 BAZ2B NOP56 HMGB2 LMNTD1 CNTNAP5 CIART RGS22 SYNJ2BP-COX16 TAFA5 DOCK1 ST3GAL2 GUCY1A1 PPP1R42 UBE2Q2 MORN1 TAF6 FANCE
PLAC1 ZNF595 RXRB NUDT21 SNAPIN GPRC5A RPS21 RHD LRRC45 TLE1 CBFA2T2 PAQR3 DPY30 SPTBN5 NOSTRIN GGCX DOK7 UNC50 KHDRBS1 C1orf159 EIF1AY JRKL USP10 FGF22 ZNF417
CDON SYNC GPALPP1 VAT1 OSBPL9 FOS FAM76B GOLGA6L6 DUS3L FAM78A EMC4 ZNF714 CDH24 DNAJA1 TERF1 DDX5 PLEKHM3 NTF4 WDR33 HECTD4 C18orf21 APPL2 TRNP1 RAB40B FAS
BLM STEAP1B ARAP1 PLIN2 THAP1 MYT1 CHCHD2 VPS39 IFT122 PLP2 ZC3H10 ARHGAP45 POLG HTT NOTUM ZNF839 CDC42 MTURN CFAP418 MARCHF3 SP4 TSR3 FBXO11 ZNF580 FIG4
NHSL1 GALNT10 RAB37 CCDC51 GSK3B GNL1 MAPK8IP3 FGFR2 RAB5B INSYN1 UQCC1 UBIAD1 LMO2 ASNS AK9 AKT1 LYN RBM38 CDK8 RNF19A CLEC2L PTX3 ATG16L2 TLCD5 AMER1
YIPF3 ALDH3B2 PHF19 SRRD DBI AURKAIP1 VPS36 CD24 MED20 ANAPC15 C9 NAXD SELENOH SOX13 USP20 TRNT1 GPX4 NAB1 OGG1 RPL6 B3GALNT2 DUSP19 VWA3A SDHAF1 CXorf38
KIF2A TCAIM ANAPC11 VASH1 PRR5-ARHGAP8 CKS1B SYNRG C15orf61 SGPL1 TRIM56 ZBED5 NCKIPSD CKLF MRPS5 IL15RA PUS3 JMJD8 NKX3-2 HLA-DMA REP15 ELAVL4 HNRNPC NCSTN ZBTB35 INVS
RHOB ACTN1 TMEM243 QRFPR CCNF PTPN14 SERPINB6 CCDC38 TMEM247 CHRAC1 AP4B1 PLCXD3 UMODL1 CNOT10 NPHP4 PHAF1 EIF3K POLR1B MLF1 PDE1A ZNF382 NEB MAP4K1 RPS2 RTKN
AHCY RORC DNAJC12 SDSL PTPDC1 ENKD1 MET RAB11FIP2 PPP1R3C COX10 SCAF8 SNX27 SLC25A11 REXO4 WDR89 HEXA B3GALT4 UBE2K SBK1 USF3 KCNIP4 ITPR1 PRKAA1 COL4A4 RAB3IL1
CEP89 SRC KCND3 PDXP PEX39 PCGF6 CBX3 P2RY2 TSPAN12 SMURF1 TGIF2-RAB5IF PAAT CALM1 ZFYVE28 SMS BMP2K SLC39A3 AGPAT2 MYCBP2 SYS1 ESS2 GCA PHGR1 ALDH3A2 RNF19B
RNGTT ALKAL1 ABHD11 UBFD1 MRPL41 VCP TMEM260 ATP5PD CCDC12 CAT ATAD2B MED29 EPHX1 MYLK3 DCAF7 CENATAC IKZF2 EZH2 RPL34 NCAPG2 SQSTM1 GPC6 MRPL20 NPNT RPRD2
ZNF135 UBOX5 CRYBG3 E2F4 ARSI FMO4 C8orf76 USP30 TBCA RNF114 XYLB ZKSCAN3 MANSC1 PLS1 ZC3H7A H2AJ ZFPM1 STK25 SLC35F4 MAPDA TRIM29 KANK1 ARMH4 PURG RBM48
VAV1 ERCC8 HPCA ZNF460 GPD2 CGNL1 NECTIN3 SH2B1 PLPBP ZNF350 NSMCE3 TTLL6 STIM2 RGP1 NR0B2 DMRTA2 EBNA1BP2 SPTB ATXN2 CCDC82 EPB41 HIF3A ATP6V1H PAGE2B ABHD4
CCDC97 GNPNAT1 HNRNPA3 CCDC6 MRGBP EYA1 HSD3B1 CDCA2 KDM3B APC MAOA SULT4A1 KAT6B NCOA4 UGT2B7 RBBP8 PDCL GTF2F2 GSX2 SGO2 BEND6 BLVRA DCAKD SDHC IKZF5
CLDN8 LSR SACK1A CCP110 PRDM15 SH3RF1 POGK CC2D1B LSM5 TCF19 BEGAIN FMR1 MRPS18A FAM234B IFT27 RPP25L TSPAN1 TRIM52 COPB1 RABIF RABEPK EEF1D CARINH SPATA2 MTAP
LILRA5 KLHDC1 KRT14 BEND4 CHST1 UCHL5 ANKLE2 ANPEP RAD9A ZFAND6 MORF4L1 PDXDC1 PRRT1B ULK4 GALNT18 RUNX1T1 AOPEP NOP9 QTGAL PTCD2 CAMKK2 ENO2 CRISPLD2 M6PR SLC33A2
KIAA1755 WDR12 CSF3R SAMD3 U2SURP PTPRN OR2H1 ZNF768 POP7 LRRC58 SEC23A DGKD NT5C TBL1Y TAF13 TCF7 TGS1 RNMT CYP39A1 EIF4E2 GCC2 CRLF1 PAFAH1B3 PIGN ZNF418
PPP2R1A MRPS17 ST6GAL1 RBMXL1 CIMIP6 CIAO2B SLC25A36 ATP6V1A ZNF622 GEMIN5 POFUT3 MAP1LC3B2 ETFDH TAB1 TRIM26 SKIC2 CNDP1 DERA RNF44 GNL2 PTPRA RPS6KB2 MRPL24 TAX1BP3 GPN2
ZIC2 GNRH1 SEZ6L2 ESR1 DSC1 CCDC106 PFDN6 RAB11B OSTC EFNA4 HMX3 EIF2B5 ACHE MANBAL CEBPB H1-2 NPL SPTA1 ARL16 MYB SPIN4 DSCR8 EFCAB13 PDE4B LITAF
MICOS10-NBL1 ATG14 RAB35 DRC10 ATXN7L1 IGHM ZNF841 TRIM5 ALG2 MYD88 THSD4 IL1RAP H1-10 HNRNPDL LCOR STKLD1 DUSP15 PDYN ZKSCAN8 TLK2 B4GALT1 LAMP3 TMEM68 ARHGAP11A ATP5F1B
PSTPIP2 ANKRD36B FBXO39 LPAR1 SP110 SCRN1 ZNF200 SRPK2 FAM167A PLEKHA3 FNBP1 TFRC ERAL1 TNFRSF10C SCML1 VPS53 TNFSF10 TARDBP ZNF79 TMCO6 AOC1 SLC12A4 ADGRL1 EMC9 TNKS
INHA CCDC194 PSMC4 PCDH8 ARL2BP SMC1A JAZF1 ST3GAL5 DSC2 NUFIP2 PCDHGA6 SWI5 AMTN GABBR1 WDR24 HCRTR1 KRT80 NPAT RPGRIP1L INPP5B PAMR1 STMN3 EFHB ORC6 SEC13
TCERG1 IRX5 CTXND2 RUNDC1 GTPBP2 DHX33 PDLIM5 EEPD1 CXCR6 SLC38A5 TOP1 ULBP3 STEAP2 SHISA3 HRCT1 SMARCAL1 TBCK TTBK1 RNF157 KIF27 MATR3 DSEL PKP1 ZNF169 SRSF2
YY1AP1 TXNDC15 CENPC CUL1 UNC119B ZUP1 GLA DDX21 RPP40 ELAPOR2 TAF10 NUP153 DGKA STAT1 HIBADH POLR1H NKX6-3 TRMT61A BEND3 BCL2L1 C11orf24 RXFP3 SLC67A2 NEURL1 ENHO
TVP23B TRNAU1AP UHMK1 PTTG1IP MST1R RASL10B BCAP31 KDELR3 VEGFA GPBP1L1 CYP1A1 TULP1 ZNF566 KPTN ST6GALNAC5 TMEM170A NEDD8-MDP1 STK38L HS3ST2 ARHGAP11B DNAH5 MRPL1 SNAP25 SDAD1 B9D2
TARM1 APEH REDIC1 TMEM216 SYT17 TMEM70 PLAUR DNAH12 STARD10 PNN POLH SLC37A2 PSMB1 PRKCD ARF1 EPOR ANKRD42 XDH WIPF1 PNPLA6 EIF4G1 ZNF532 ATP23 ABCB6 CYTIP
TSPYL5 PRDM11 UBQLN2 PGRMC2 MTMR9 BBS12 PRPF19 VPS4A ARHGAP23 HMGXB3 SH2B2 DENND1B TUSC3 GLYR1 ARK2N MSANTD3 CDC42BPB EXO5 ZNF439 RIT1 BTF3L4 GAS6 ANKRD18B RBL1 ELK4
TLL1 TRIM27 TNRC18 UBTD1 PARS2 ATP2A3 UBE2L3 GLS2 SLC23A2 REPIN1 SEC31A TMEM43 NTRK2 RAB32 MTNR1A DMTN PPT1 TRPV6 CACUL1 FDXACB1 MBTPS1 GNB5 ARRB2 CDK19 KHNYN
CCL26 MTMR1 ZNF316 SGPP1 CIAO1 IGSF9B PIN4 NPAS1 AMACR NDUFS2 STYX PET100 GLI1 GPRIN3 UQCRC2 SOX1 GTF3A MARK2 HAAO TSLIG3C PRR18 EML1 HADHB EDRF1 MPV17L
HTR5A CATSPERE STK35 FOXRED2 CD164L2 LANCL1 FNIP2 YIF1B NOTCH3 KDM2B RMI2 STARD8 HAUS6 ATF7-NPFF PUS10 TRIM68 DIPK1A PKD2 TOP1MT NR4A3 SSH2 KLHL18 IER3IP1 BCAS4 CHCHD10
KCNAB1 GADD45G RAE1 XRCC3 ZC3HAV1 DCAF8 RBM3 TMEM268 CXXC4 TADA1 EXOSC9 AGRN ATP1B2 MYO9A MINDY1 EEF1AKMT4 SDCBP ATG9B NAA80 SRSF1 PRKAB1 ARSJ SSRP1 PPP1R21 MIA-RAB4B
PLPPR1 KRT77 TMEM41A ZYX IFT20 PMEPA1 KCMF1 TXLNA ITGB8 C12orf42 RNF167 NISCH DMRT2 NADK ZAR1L BBS9 HMCES RAB40C FRMPD2 IFT140 COP1 SFT2D1 RNF169 HDGF PAN2
TENM3 PPWD1 CDKN2C PTPRZ1 MLX UBTD2 ORMDL3 GTF2H2C RSRP1 H2BC3 STX7 BCAS1 VPS41 KRTAP5-5 NSMCE2 ZNF148 SLC45A4 NGLY1 CCDC144A ZNF512B HYLS1 PPP1R16A RFWD3 PIK3R2 GSPT1
DRC5 PIWIL1 ASZ1 BORCS5 BAHD1 SAFB2 ZNF765 ITGB2 GLI4 PHLDA2 RGS5 FAM43A CHEK2 YBEY ANXA10 TTF1 FGFRL1 RNF38 SFMBT1 SPOP NCR1 ALKBH3 ARL6IP1 KCNJ8 EHBP1
TMEM87B VAC14 P2RY6 RNF146 ABCC5 BTBD19 NUDT5 IRF1 MEF2A SPAST TFPT NRP1 STRN4 ZNF398 SLC35A2 INPP4B FLT3 PRKACA MTTP ETF1 DENND1A LRRC8B MIX23 ZNF428 IL2RB
